# spondylocostal dysostosis 5

Organism: Rattus norvegicus
Source: Alliance of Genome Resources disease annotations
Evidence codes: IEA electronic annotation

A spondylocostal dysostosis that has material basis in heterozygous, homozygous, or compound heterozygous mutation in the TBX6 gene on chromosome 16p11.2.

Associated genes (1):
- Tbx6 (T-box transcription factor 6): implicated via orthology, IEA based on TBX6 (Hsa), Tbx6 (Mmu)

Identifier: DOID:0112363
Synonyms: congenital scoliosis with or without rib anomalies; SCDO5; spondylothoracic dysostosis; TACS; TBX6-associated congenital scoliosis; TBX6-RELATED CONDITION
Parent terms: is a spondylocostal dysostosis; is a autosomal genetic disease
